# Stuttering

Organism: Homo sapiens
Source: Harmonizome dataset DISEASES Text-mining Gene-Disease Association Evidence Scores 2025
Set type: disease
Association: gene-disease associations from automated text-mining of biomedical literature
Measurement: association by text-mining

An articulation disorder characterized by involuntary sound repetition and disruption or blocking of speech. (Human Disease Ontology, DOID_0060243)

Genes (210):
NAGPA, GNPTG, AP4E1, GNPTAB, FOXP2, SOCS3, PLEKHB2, PVALB, CNTNAP2, SST, PDE5A, CALB1, GAD1, CALB2, DRD2, ARHGDIA, ARMC3, NPY, SLC6A3, CEBPD, ATP2C2, KIAA0319, GTPBP1, CELF5, SSUH2,
GP2, LHX6, NASP, PAPOLB, PAPOLG, KCNC1, PAPOLA, CMIP, SOCS6, NRXN2, FURIN, CELF4, RELN, OCA2, ZMAT4, DCDC2, NRXN1, DPAGT1, MIER1, FMR1, FOXP1, POLI, AP1S1, CD55, HTR3A,
CPSF4, ZFX, NXF1, OR4C3, PANK2, TEPSIN, SDF4, MROH8, KCNC2, AP4M1, OSTF1, ZNF277, DNAAF4, GAD2, MAPT, GRN, TARDBP, LBHD2, VIP, ACP7, HAP1, CCK, PROB1, PLAT, HMX3,
AP5M1, CELF3, MIS12, NBPF9, DDX39B, AP4B1, ARNT2, NR2F1, CPZ, KIAA0319L, AP4S1, AP1S3, DBH, SLCO6A1, SVOPL, HIGD1C, ZFY, AP1B1, GRIN2B, ROBO1, SLC18A2, NFXL1, CP, CLN6, CACNA1A,
NXT1, KCNA1, CHPT1, SRY, HTATSF1, TUT1, NKX2-1, NOS1, AP2S1, CGGBP1, ALB, GSX2, ANP32B, NLGN3, MVB12A, DAB1, DLX1, DRD4, DLX5, HTR2C, PABPN1, HTR2A, DLX2, VPS4A, HTR1A,
IVNS1ABP, CNR1, C9orf72, NR2F2, DRD5, ENDOU, TPBGL, SNCA, ERF, TOR1A, KCNS3, PABPC1, ERVW-1, SHF, GATM, SHANK3, NOP9, ERC1, XRN1, SLC32A1, MAOA, KCNA2, SSR1, CNTN2, APP,
AAGAB, SGCE, OPRPN, RTN4, AK9, VPS37B, MYO7A, VPS28, SCN1A, UMODL1, PAQR5, DNAH8, GSX1, TMEM131, REP15, ARSA, TH, TM7SF3, SPG11, NPC1, AP2A2, PPP1R1B, DRD1, CORT, COMT,
CWH43, TMC6, LAS1L, REPIN1, STIM2, CRH, CHAT, NUP62, AP3S1, AP3S2, SCN8A, HEMGN, CLN3, CHMP4A, ATG9A, TBR1, RTRAF, ATP13A2, MECP2, TENT4B, ETFBKMT, SLC12A5, PLXNA2, IFIH1, GRIN2A,
SCAI, ERVFRD-1, ANKRD49, CACNG3, GRIA1, KRT76, IFNB1, SH2D3A, AP1S2, OXT
